# tau protein binding

Organism: Rattus norvegicus
Source: Gene Ontology annotations
Aspect: molecular function
Evidence codes: IBA biological aspect of ancestor; IDA direct assay; IEA electronic annotation; IPI physical interaction; ISO sequence orthology; ISS sequence or structural similarity

Binding to tau protein. tau is a microtubule-associated protein, implicated in Alzheimer's disease, Down Syndrome and ALS.

Genes annotated directly (14):
- Aatf (apoptosis antagonizing transcription factor): enables, IPI with Mapt PMID:14697667
- Apbb1 (amyloid beta precursor protein binding family B member 1): enables, IPI with Mapt PMID:15686969
- Bin1 (bridging integrator 1): enables, IBA; IEA; ISO
- Fkbp4 (FKBP prolyl isomerase 4): enables, IPI with UniProtKB:P19332 PMID:20133804
- Fyn (FYN proto-oncogene, Src family tyrosine kinase): enables, IEA; ISO
- Gsk3b (glycogen synthase kinase 3 beta): enables, IDA PMID:16735023
- Hsp90aa1 (heat shock protein 90 alpha family class A member 1): enables, IPI with Mapt PMID:19363271; IEA; ISO
- Hspa2 (heat shock protein family A (Hsp70) member 2): enables, IPI with UniProtKB:P19332 (occurs in hippocampal neuron; occurs in cerebral cortex neuron) PMID:19228967
- Mark2 (microtubule affinity regulating kinase 2): enables, IPI with UniProtKB:P10636 PMID:24251416
- Ppp2ca (protein phosphatase 2 catalytic subunit alpha): enables, IPI with Mapt PMID:11032905
- Ppp2r2a (protein phosphatase 2, regulatory subunit B, alpha): enables, IPI with Mapt PMID:11032905
- S100b (S100 calcium binding protein B): enables, ISS
- Sgk1 (serum/glucocorticoid regulated kinase 1): enables, IPI with Mapt PMID:16982696
- Snca (synuclein alpha): enables, IEA; ISO

Genes annotated directly: enables, ISO (9):
- Apoe (apolipoprotein E)
- Bag2 (BAG cochaperone 2)
- Clu (clusterin)
- Dyrk1a (dual specificity tyrosine phosphorylation regulated kinase 1A)
- Hdac6 (histone deacetylase 6)
- Hsp90ab1 (heat shock protein 90 alpha family class B member 1)
- Picalm (phosphatidylinositol binding clathrin assembly protein)
- Smad2 (SMAD family member 2)
- Ttbk1 (tau tubulin kinase 1)

Identifier: GO:0048156
Parent terms: is a cytoskeletal protein binding
